Organism: Homo sapiens
Source: DisGeNET, all sources
Class: Finding

Score 0.1 to 0.3 (6):
CAD, FKTN, STT3A, COG2, VMA22, STT3B

Disease: Abnormal glycosylation
UMLS: C4022946
